Organism: Bos taurus
Source: Gene Ontology annotations
Aspect: biological process
Evidence codes: IBA biological aspect of ancestor; IEA electronic annotation; ISS sequence or structural similarity

Genes annotated directly (5):
- SRPX2 (sushi repeat containing protein X-linked 2): involved in, ISS; IBA
- GHRL (ghrelin and obestatin prepropeptide): involved in, ISS; IBA
- SYNDIG1 (synapse differentiation inducing 1): involved in, ISS; IBA; IEA
- CUX2 (cut like homeobox 2): involved in, ISS (occurs in cortical layer II; occurs in cortical layer III); IEA
- LRRC4B (leucine rich repeat containing 4B): involved in, IBA; IEA

Genes annotated directly: involved in, IEA (6):
- EPHB1 (EPH receptor B1)
- DLG5 (discs large MAGUK scaffold protein 5)
- IL1RAP (interleukin 1 receptor accessory protein)
- GRID2 (glutamate ionotropic receptor delta type subunit 2)
- EFNA5 (ephrin A5)
- EPHB2 (EPH receptor B2)

Genes annotated directly: involved in, IBA (8):
CLSTN3, LOC112445824, SLITRK1, SLITRK2, SLITRK3, SLITRK4, SLITRK5, SLITRK6

Further genes annotated to more specific terms (3):
SEMA4D, SEMA4A, VSTM5

GO term: positive regulation of synapse assembly
Any process that activates, maintains or increases the frequency, rate or extent of synapse assembly, the aggregation, arrangement and bonding together of a set of components to form a synapse.
Identifier: GO:0051965
Synonyms: positive regulation of synapse biogenesis; positive regulation of synaptogenesis; up regulation of synapse assembly; up-regulation of synapse assembly; upregulation of synapse assembly
Parent terms: is a positive regulation of nervous system development; is a regulation of synapse assembly; is a positive regulation of cell junction assembly
Regulates: positively regulates synapse assembly
Child terms with annotated genes: positive regulation of excitatory synapse assembly (2); positive regulation of inhibitory synapse assembly (3)
